# Neointima

Organism: Homo sapiens
Source: Harmonizome dataset CTD Gene-Disease Associations
Set type: disease
Association: gene-disease associations by manual literature curation
Measurement: association by literature curation

A new or thickened layer of arterial intima formed especially on a prosthesis or in atherosclerosis by migration and proliferation of cells from the media. (BRENDA Tissue and Enzyme Source Ontology, BTO_0003359)

Genes (50):
MMP2, ATP7A, MMP9, KLF5, AGT, EDN1, CCL2, NPPA, TNF, ICAM1, IL6, VEGFA, ACTA2, NPPB, NCF1, BCL2, NRF1, VCAM1, PPARG, SERPINE1, CD36, FASLG, NOS3, CYBA, CCL5,
GSK3B, TIMP1, RELA, TIMP2, REN, NOS2, BAX, PCNA, SREBF1, FASN, CASP9, IL1B, CASP3, SELP, MYC, MAPK1, IL10, CYBB, SLC2A4, BAK1, TP53, F3, XBP1, TGFB1, CYCS

Link: http://ctdbase.org/detail.go?type=disease&acc=MESH:D058426
